growth retardation of molars
Mus musculus (genes given as human orthologs), Harmonizome dataset MPO Gene-Phenotype Associations

developmental delay of the growth of the molars (Mammalian Phenotype Ontology, MP_0000128)

Link: http://www.informatics.jax.org/searches/Phat.cgi?id=MP:0000128
Set type: phenotype
Association: gene-phenotype associations from phenotyping studies of knockout mice
Measurement: association by various assays depending on phenotype

Genes (7):
DMP1, MSX1, LRP6, RECQL4, RUNX2, PAX9, CTNNB1
